# fms

Organism: Homo sapiens
Source: Harmonizome dataset GeneRIF Biological Term Annotations
Set type: biological term
Association: gene-biological term associations from literature-supported statements describing functions of genes
Measurement: association by literature curation

Genes (9):
- BDNF (brain derived neurotrophic factor)
- CRP (C-reactive protein)
- CSF1 (colony stimulating factor 1)
- CSF1R (colony stimulating factor 1 receptor)
- CXCL8 (C-X-C motif chemokine ligand 8)
- HCK (HCK proto-oncogene, Src family tyrosine kinase)
- IL6 (interleukin 6)
- KIT (KIT proto-oncogene, receptor tyrosine kinase)
- KITLG (KIT ligand)
